Organism: Homo sapiens
Source: Harmonizome dataset COSMIC Cell Line Gene CNV Profiles
Set type: cell line
Association: gene-cell line associations by copy number variation of gene across cell lines
Measurement: copy number variation by microarray

Low copy number (5):
- CASP8 (caspase 8)
- STK32B (serine/threonine kinase 32B)
- LINC01587 (long independently transcribed non-coding RNA 1587)
- EVC2 (EvC ciliary complex subunit 2)
- UGT2B28 (UDP glucuronosyltransferase family 2 member B28)

Set: TE-12
